Organism: Homo sapiens
Source: Harmonizome dataset PFOCR Pathway Figure Associations 2023
Set type: pathway

Genes (7):
STAT1 PTEN IRS1 TYR STAT3 IRS2 GRB2

Set: PMC2747760__F1
Leptin signaling: A key pathway in immune responses (Pathway Figure Optical Character Recognition, )
Study: PMC2747760
Link: https://pfocr.wikipathways.org/figures/PMC2747760__F1.html
